Organism: Homo sapiens
Source: Enrichr library Orphanet Augmented 2021
Set type: genes associated with a disease
Resource: http://www.orphadata.org/

Genes (101):
AARS1, ACLY, ALDH18A1, ASNS, ASNSP1, C5orf34, CCNA2, CCNB1, CCNE1, CCT2, CCT3, CCT4, CCT5, CCT6A, CCT7, CCT8, CDC25A, CDC6, CDC7, CDCA5, CELSR3, CENPH, CHAC1, CHEK1, CSE1L,
CSNK2A1, CTPS1, DCUN1D5, DKC1, DSCC1, EPRS1, EXO1, FARSB, FEN1, GARS1, GART, GMPS, GPRIN1, GRPEL2, HDAC2, HSP90AB1, HSPA9, HSPD1, IARS1, KIF2C, KPNA2, LARS1, MAD2L1, MARS1, MSH2,
MTHFD1L, MTHFD2, NLE1, NME1, NOLC1, NPM1, NUF2, NXPH4, OLA1, PAICS, PARP2, PDCD2L, PHGDH, PLK1, PPAT, PPIL1, PRC1, PRMT5, PSAT1, PSPH, PTTG1, PYCR1, RAC3, RACGAP1, RAD54B,
RAD54L, RAN, RFC4, RUVBL1, SAE1, SARS1, SFXN1, SHMT2, SLC7A1, SLC7A5, SSRP1, STIP1, STMN1, SYNGR3, TARS1, TCP1, TEDC2, TICRR, TRAIP, TRIB3, UBE2T, ULBP1, WDHD1, XPO5, XPOT,
YARS1

Gene set: Congenital microcephaly-severe encephalopathy-progressive cerebral atrophy syndrome ORPHA:391376
